Organism: Homo sapiens
Source: miEAA, miRTarBase mature

microRNAs (2):
hsa-miR-26b-5p, hsa-miR-335-5p

microRNA set: TLR1
